regulation of cell size (GO:0008361)
Drosophila melanogaster, FlyEnrichr library GO Biological Process GeneRIF Predicted zscore

Set type: genes predicted for the term from their co-expression with genes already linked to it

Genes (43):
- aop (anterior open)
- babo (baboon)
- bun (bunched)
- bves (bves)
- C3G (C3G guanyl-nucleotide exchange factor)
- Cap-H2 (Chromosome associated protein H2)
- cg (combgap)
- CHES-1-like (Checkpoint suppressor 1-like)
- chinmo (Chronologically inappropriate morphogenesis)
- Crtc (CREB-regulated transcription coactivator)
- Csk (C-terminal Src kinase)
- DCP2 (Decapping protein 2)
- Deaf1 (Deformed epidermal autoregulatory factor-1)
- DIP2 (DISCO Interacting Protein 2)
- EcR (Ecdysone receptor)
- emc (extra macrochaetae)
- Fak (Focal adhesion kinase)
- fru (fruitless)
- fs(1)h (female sterile (1) homeotic)
- hep (hemipterous)
- InR (Insulin-like receptor)
- jing (jing)
- Kdm2 (Lysine demethylase 2)
- kug (kugelei)
- kuz (kuzbanian)
- mahe (maheshvara)
- Mrtf (Myocardin-related transcription factor)
- PDZ-GEF (PDZ domain-containing guanine nucleotide exchange factor)
- Psi (P-element somatic inhibitor)
- pum (pumilio)
- robo1 (roundabout 1)
- sd (scalloped)
- shn (schnurri)
- Sos (Son of sevenless)
- spen (split ends)
- Src42A (Src oncogene at 42A)
- tara (taranis)
- Trf2 (TATA box binding protein-related factor 2)
- Trl (Trithorax-like)
- Unr (Upstream of N-ras)
- wdb (widerborst)
- Wnt5 (Wnt oncogene analog 5)
- wts (warts)
